# regulation of smooth muscle cell migration

Organism: Homo sapiens
Source: Harmonizome dataset GO Biological Process Annotations 2015
Set type: biological process

Any process that modulates the frequency, rate or extent of smooth muscle cell migration. (Gene Ontology, GO_0014910)

Genes (36):
NDRG4, TACR1, LRP1, PLAU, PDGFA, RPS6KB1, PDGFRB, VTN, CAMK2D, RETN, BCL2, NOX4, TRIB1, SLIT2, CCL5, PDE4D, IGF1, PLXNA1, SEMA6D, P2RY6, SRC, PDGFB, NRP1, LPAR1, APEX1,
IGFBP5, IGFBP3, PPARD, AIF1, ADIPOQ, SERPINE1, ACE, ITGA2, ILK, RAB5A, SORL1

Link: http://amigo.geneontology.org/amigo/term/GO:0014910
